Phenotype: Increased serum serotonin
Species: Homo sapiens
Database: Human Phenotype Ontology gene annotations
Description: A increased concentration of serotonin in the blood.
Identifier: HP:0003144
Parent terms: is a Abnormal circulating hormone concentration

Genes with this phenotype in their diseases (11):
- ATRX (ATRX chromatin remodeler): Neuroendocrine tumor of stomach (ORPHA:100075, very rare)
- CDKN1B (cyclin dependent kinase inhibitor 1B): Multiple endocrine neoplasia type 1 (ORPHA:652, very rare)
- CDKN2B (cyclin dependent kinase inhibitor 2B): Multiple endocrine neoplasia type 1 (ORPHA:652, very rare)
- MECP2 (methyl-CpG binding protein 2): autistic disorder (OMIM:300496, frequent)
- MEN1 (menin 1): Multiple endocrine neoplasia type 1 (ORPHA:652, very rare)
- NLGN3 (neuroligin 3): autism, susceptibility to, X-linked 1 (OMIM:300425, frequent); autism (OMIM:209850, frequent)
- NLGN4X (neuroligin 4 X-linked): autism, susceptibility to, X-linked 2 (OMIM:300495, frequent); autism (OMIM:209850, frequent)
- SDHD (succinate dehydrogenase complex subunit D): Carcinoid syndrome (ORPHA:100093, occasional)
- SHROOM4 (shroom family member 4): X-linked intellectual disability, Stocco Dos Santos type (ORPHA:85288, occasional)
- SNRPN (small nuclear ribonucleoprotein polypeptide N): autism (OMIM:209850, frequent)
- TDO2 (tryptophan 2,3-dioxygenase): familial hypertryptophanemia (OMIM:600627, 1/1); Hypertryptophanemia (ORPHA:2224, very frequent)

Genes in whose patients this phenotype was looked for and not seen (1):
- SGCE (sarcoglycan epsilon): myoclonic dystonia 11 (OMIM:159900, 0/3)
